Organism: Rattus norvegicus
Source: Gene Ontology annotations
Aspect: molecular function
Evidence codes: ISO sequence orthology

Genes annotated directly (1):
- Csf2ra: enables, ISO

GO term: granulocyte colony-stimulating factor receptor activity
Combining with granulocyte colony-stimulating factor (G-CSF) and transmitting the signal from one side of the membrane to the other to initiate a change in cell activity.
Identifier: GO:0004902
Synonyms: G-CSF receptor activity; granulocyte colony stimulating factor receptor activity
Parent terms: is a cytokine receptor activity
